GO term: glutamine-tRNA ligase activity
Species: Escherichia coli K-12
Database: Gene Ontology annotations
Description: Catalysis of the reaction: ATP + L-glutamine + tRNA(Gln) = AMP + diphosphate + L-glutaminyl-tRNA(Gln).
Identifier: GO:0004819
Synonyms: glutaminyl-tRNA synthetase activity
Parent terms: is a aminoacyl-tRNA ligase activity
Aspect: molecular function
Evidence codes: EXP inferred from experiment; IBA biological aspect of ancestor; IDA direct assay; IEA electronic annotation

Genes annotated directly (1):
- glnS (glutamine--tRNA ligase): enables, EXP PMID:12691748; EXP PMID:15845536; EXP PMID:18477696; EXP PMID:23727144; 4 more
